Organism: Homo sapiens
Source: ChEA3 tissue library, heart
Content: genes co-expressed with the factor in samples of this tissue

Co-expressed genes (300):
RP11-114H24.2, RPL24P7, ATF4P4, NCF1B, NTN5, ZNF890P, RAD51AP2, ATRAID, CASP9, CTC-360J11.4, RP11-277P12.6, CDPF1, RP11-193H5.8, RP11-114H7.1, RP4-613B23.5, RLN1, PGAM1P3, GAPDHP68, AC006033.22, P2RY12, RP11-108F13.2, GZMA, CTD-2102P23.1, ZC2HC1C, ELL2P1,
U91328.2, UBTFL6, SUPT20HL2, SMIM17, TMEM185AP1, NAP1L1P2, ISCA2P1, RP11-497H16.8, C10orf62, TIMM9P3, RPL10P5, NDUFA2, CCNJP1, GUCY1B2, CTD-2544L4.1, UBQLN3, HNRNPA1P73, TASL, SDHCP1, CXorf65, UBTFL9, GDF9, ALOX12P1, MTERF2, UBE2MP1,
GMCL1P2, UBTFL3, AC104389.2, RP11-382B18.3, OR52W1, ACTG1P24, RP11-751K21.1, KB-67B5.12, GPS2P2, NXNL1, RPS7P4, CT476828.20, BNIP3P1, AC003973.1, SLC46A2, FBXO47, RP11-403I13.10, EID2B, RP11-792A8.1, HNRNPA1P12, HTATSF1P1, RP11-688H10.1, RP11-54D18.2, PLA2G12AP1, RP11-266L9.4,
HPSE2, RP11-293B7.1, PTGES3L-AARSD1, IGKV3D-15, RBM14-RBM4, PMS2P4, CLIC4P1, DBF4P1, RP11-480G7.2, RP11-181D18.4, CCDC163, RP11-449L13.2, EMC10, ASS1P2, FDXACB1, GCDH, RSPO3, AL590762.11, PPP1R3E, TMEM253, HOXD1, XRCC6P2, CTD-2192J16.24, NUTM2HP, MSMP,
SLC60A2P1, ZBED8, HIGD2B, CTD-2290C23.1, TMEM78, RPL21P8, AC003002.6, RPL7AP64, LPAR6, RP11-154D6.2, RP11-540D14.8, AL590235.1, DEFA4, GRID2IP, MS4A3, SMIM11B, TPM3P7, CCDC134, ANKRD34A, CTD-2006C1.10, PXT1, AC004386.4, GPX5, RP11-76H14.2, KRT10-AS1,
RHOXF2B, RP11-428P16.2, RP11-564A8.4, UBTFL11, RIMBP2, RNF43, DCST2, METTL14, RP11-618P17.4, PMS2P2, LNP1, RPRML, RP11-628J14.1, MRPS28, CD3G, LRRC73, CDNF, ABCG5, CFHR2, FCRLB, POP4, RPL12P12, AC010522.1, MLF1, SPHAR,
SDR42E2, H2BC27P, ST20-MTHFS, UNCX, HSD17B7P2, AC074367.1, SMIM30, ICAM2, C11orf91, APOBEC2, ACTL10, U2AF1L4, MS4A6A, RP11-665C16.1, MTCO3P11, TTLL9, AC104389.1, SLU7, RP11-572F4.1, AC024937.6, CYP3A7-CYP3A51P, CELF5, AC003682.17, DNAJC17, PTPRR,
PSG2, MAGOH2P, RPS4XP6, TRIM67, MRPL2, PPFIA3, ZFAND1, IL23A, NUDT13, C19orf81, COL22A1, CCT6B, GAPDHP69, SHF, C12orf57, RP5-1049N15.2, RP11-292B8.2, SLC6A14, ITM2A, ERICH6B, LYPD2, ETV2, SLC16A14, HK2P1, RALYL,
TMEM121B, SPATA1, RP11-677N16.1, RPL7P61, LRRC10B, NAP1L5, PMS2P7, GARIN5A, UQCRBP1, C2, SAP30, JMJD7, RPL7AP60, RP4-791K14.2, TAFA4, OMD, SLC35G6, RP11-302B13.1, KLHL35, DNAJC5G, ZNF691, SEMA4A, SGPP2, PRKCH, TP53TG5,
EIF4A2, COX7C, HSD17B7, PACSIN1, RP11-766H1.1, BOLA1, PSME2, AQP10, CBLN1, IL5RA, TNFSF8, P2RY13, VSIG8, RFESD, HPGDS, CHST8, HNRNPA1P43, NLRC4, MTHFD2P1, ABCG4, VWDE, MASP1, PRDM8, RPL7P9, CDADC1,
H2BC15, CCDC142, RP11-767L7.1, ZNF547, CITED4, TMEM239, CD28, SORCS3, PRORSD1P, LRRC37A5P, C18orf32, CTC-454I21.3, CH17-270A2.2, RP11-578F21.10, C17orf67, ZNF603P, PMS2P1, RXRG, KLHL14, RNASE6, FHIT, NPFFR2, STX16-NPEPL1, ELP5, ADORA3,
ZKSCAN8P1, RP11-460G11.2, RPL13AP3, DRD3, CD7, CYP51A1P3, C11orf71, ATXN7L2, CNR2, MTHFR, RPS19P1, SPACDR, RP11-358L22.2, SNHG32, PRRT1, GOLGA6A, ZFP36L1, LIMS4, CNGB3, FGF8, ZNF887P, HLA-DMB, CX3CR1, GAPDHP70, ZNF540

Transcription factor: TBX21 (T-box transcription factor 21)
